# Vitamin D

Organism: Homo sapiens
Source: Harmonizome dataset dbGAP Gene-Trait Associations
Set type: trait
Association: gene-trait associations curated from genetic association studies
Measurement: genetic association by data aggregation from genome-wide association and other genetic association studies

Vitamin D is a group of fat-soluble prohormones, which can be obtained from sun exposure, food and supplements. Vitamin D is biologically inactive and converted to the biologically active calcitriol via double hydroxylation in the body. (Chemical Entities of Biological Interest Ontology, CHEBI_27300)

Genes (11):
- GC (GC vitamin D binding protein)
- NADSYN1 (NAD synthetase 1)
- CYP2R1 (cytochrome P450 family 2 subfamily R member 1)
- PTPRD (protein tyrosine phosphatase receptor type D)
- KRT25 (keratin 25)
- RUNX1 (RUNX family transcription factor 1)
- NELL1 (neural EGFL like 1)
- KRT40 (keratin 40)
- TEX47 (testis expressed 47)
- ZNF804B (zinc finger protein 804B)
- BMS1 (BMS1 ribosome biogenesis factor)
